# Myocardial infarction I9 MI

Organism: Homo sapiens
Source: Enrichr library UK Biobank GWAS v1
Set type: genes mapped to variants associated with a trait
Resource: https://www.ukbiobank.ac.uk/tag/gwas/

Genes (13):
ANKRD30A, APOC1, ATXN2, CARF, CDKN2B, CELSR2, LDLR, LPA, MIA3, MRPS6, PHACTR1, PSRC1, RS1
